Organism: Danio rerio
Source: FishEnrichr library Phenotype GeneRIF Predicted zscore
Set type: genes predicted for the term from their co-expression with genes already linked to it

Genes (111):
- foxa3 (forkhead box A3)
- fzd7b (frizzled class receptor 7b)
- pcdh18b (protocadherin 18b)
- yap1 (Yes1 associated transcriptional regulator)
- gli2b (GLI family zinc finger 2b)
- apela (apelin receptor early endogenous ligand)
- fgf3 (fibroblast growth factor 3)
- nog1 (noggin 1)
- hoxb1a (homeobox B1a)
- sfrp1a (secreted frizzled-related protein 1a)
- cdx4 (caudal type homeobox 4)
- ephb4a (eph receptor B4a)
- olig4 (oligodendrocyte transcription factor 4)
- prps1a (phosphoribosyl pyrophosphate synthetase 1A)
- sox32 (SRY-box transcription factor 32)
- hoxd4a (homeobox D4a)
- sae1 (SUMO1 activating enzyme subunit 1)
- ajuba (ajuba LIM protein)
- myf5 (myogenic factor 5)
- msgn1 (mesogenin 1)
- panx1a (pannexin 1a)
- hes3 (hes family bHLH transcription factor 3)
- vangl2 (VANGL planar cell polarity protein 2)
- meox1 (mesenchyme homeobox 1)
- foxa2 (forkhead box A2)
- ccnd1 (cyclin D1)
- cyp26a1 (cytochrome P450 family 26 subfamily A member 1)
- gsc (goosecoid)
- greb1 (growth regulating estrogen receptor binding 1)
- gata6 (GATA binding protein 6)
- rad21a (RAD21 cohesin complex component a)
- nop10 (NOP10 ribonucleoprotein homolog (yeast))
- foxi1 (forkhead box i1)
- nkx2.7 (NK2 transcription factor related 7)
- cers2b (ceramide synthase 2b)
- arf1 (ARF GTPase 1)
- tbxta (T-box transcription factor Ta)
- ror2 (receptor tyrosine kinase-like orphan receptor 2)
- rax (retina and anterior neural fold homeobox)
- ctcf (CCCTC-binding factor (zinc finger protein))
- fbl (fibrillarin rRNA 2'-O-methyltransferase)
- metap2b (methionyl aminopeptidase 2b)
- fzd7a (frizzled class receptor 7a)
- id1 (inhibitor of DNA binding 1, HLH protein)
- lfng (LFNG O-fucosylpeptide 3-beta-N-acetylglucosaminyltransferase)
- ephb4b (eph receptor B4b)
- bmp2b (bone morphogenetic protein 2b)
- dlc (deltaC)
- dvl2 (dishevelled segment polarity protein 2)
- ptch2 (patched 2)
- fgfr1a (fibroblast growth factor receptor 1a)
- ism1 (isthmin 1)
- wnt3a (wingless-type MMTV integration site family, member 3A)
- lamb1a (laminin subunit beta 1a)
- gspt1l (G1 to S phase transition 1, like)
- cyp2aa9 (cytochrome P450, family 2, subfamily AA, polypeptide 9)
- frem1b (Fras1 related extracellular matrix 1b)
- crabp2b (cellular retinoic acid binding protein 2, b)
- dlx3b (distal-less homeobox 3b)
- ssrp1a (structure specific recognition protein 1a)
- bms1 (BMS1 ribosome biogenesis factor)
- smarca4a (SWI/SNF related BAF chromatin remodeling complex subunit ATPase 4a)
- lft2 (lefty2)
- wnt5b (wingless-type MMTV integration site family, member 5b)
- gpc4 (glypican 4)
- amotl2a (angiomotin like 2a)
- prim1 (DNA primase subunit 1)
- igf2bp1 (insulin like growth factor 2 mRNA binding protein 1)
- csad (cysteine sulfinic acid decarboxylase)
- ybx1 (Y box binding protein 1)
- tbx16 (T-box transcription factor 16)
- foxc1a (forkhead box C1a)
- snai1a (snail family zinc finger 1a)
- ewsr1a (EWS RNA binding protein 1a)
- lig3 (DNA ligase 3)
- nucleolin (nucleolin multifunctional protein)
- wnt11 (wingless-type MMTV integration site family, member 11)
- lama1 (laminin subunit alpha 1)
- pes1 (pescadillo ribosomal biogenesis factor 1)
- etv4 (ETS variant transcription factor 4)
- meis3 (myeloid ecotropic viral integration site 3)
- her1 (hairy-related 1)
- fgf8a (fibroblast growth factor 8a)
- e2f7 (E2F transcription factor 7)
- ddx39ab (DExD-box helicase 39Ab)
- actl6a (actin like 6A)
- znf503 (zinc finger protein 503)
- selenoh (selenoprotein H)
- dkk1b (dickkopf WNT signaling pathway inhibitor 1b)
- elavl1a (ELAV like RNA binding protein 1a)
- fgf4 (fibroblast growth factor 4)
- wls (Wnt ligand secretion mediator)
- hes6 (hes family bHLH transcription factor 6)
- dpy30 (dpy-30 histone methyltransferase complex regulatory subunit)
- smo (smoothened, frizzled class receptor)
- akap12b (A-kinase anchoring protein 12b)
- rbmx (RNA binding motif protein X-linked)
- hdac1 (histone deacetylase 1)
- efnb2b (ephrin B2b)
- hspb1 (heat shock protein family B (small) member 1)
- krt8 (keratin 8)
- gar1 (GAR1 ribonucleoprotein)
- cdkn1ca (cyclin dependent kinase inhibitor 1Ca)
- sec31a (SEC31 homolog A, COPII coat complex component)
- snu13b (SNU13 homolog, small nuclear ribonucleoprotein b (U4/U6.U5))
- mttp (microsomal triglyceride transfer protein)
- her8a (hairy-related 8a)
- plod1a (procollagen-lysine, 2-oxoglutarate 5-dioxygenase 1a)
- alcamb (activated leukocyte cell adhesion molecule b)
- lft1 (lefty1)
- dld (deltaD)

Gene list: rhombomere 8
